Curated Gene Ontology annotations of one organism
Evidence codes: ISS sequence or structural similarity

mitochondrial inner membrane (cellular component, GO:0005743)
- cox3 (Cytochrome c oxidase subunit 3): located in, ISS
- cytB (Cytochrome b): located in, ISS
- cox1/2 (Cytochrome c oxidase subunit 1+2): located in, ISS
- nad7 (NADH-ubiquinone oxidoreductase 49 kDa subunit): located in, ISS

mitochondrial small ribosomal subunit (cellular component, GO:0005763)
- mrps14 (Small ribosomal subunit protein uS14m): part of, ISS

mitochondrion (cellular component, GO:0005739)
- mrps14: located in, ISS

cytochrome-c oxidase activity (molecular function, GO:0004129)
- cox3: enables, ISS
- cox1/2: enables, ISS

Organism: Dictyostelium citrinum
